Organism: Drosophila melanogaster
Source: FlyBase phenotype annotations (phenotypic class, or the anatomical structure affected)

Genes whose perturbation gives this phenotype (5):
- Gcn5 (Gcn5 acetyltransferase): Gcn5<E333st> PMID:16135811
- Psn (Presenilin): Psn<K2> (prepupal stage P4(i)) PMID:10581285; Psn<C4> (prepupal stage P4(i)) PMID:10581285; Psn<B3> (prepupal stage P4(i)) PMID:10581285; 2 more
- Rab26 (Rab26): Rab26<EYFP> PMID:36600084; Rab26<CRISPR> PMID:36600084
- rnh1 (ribonuclease H1): rnh1<1> (prepupal stage P4(ii)) PMID:11523794; rnh1<unspecified> (prepupal stage P4(ii)) PMID:11523794
- Trf2 (TATA box binding protein-related factor 2): Trf2<G0039> PMID:17948312

Further genes annotated to more specific terms (17):
- Hr38 (Hormone receptor-like in 38)
- Pburs (Partner of Bursicon)
- ftz-f1 (ftz transcription factor 1)
- up (upheld)
- cub (currant bun)
- Sec61beta (Sec61 beta subunit)
- pot (papillote)
- dlg1 (discs large 1)
- Ddc (Dopa decarboxylase)
- Cam (Calmodulin)
- Rpn10 (Regulatory particle non-ATPase 10)
- l(1)lpr-1 (lethal (1) lpr-1)
- trx (trithorax)
- pio (piopio)
- Catsup (Catecholamines up)
- mmy (mummy)
- dpy (dumpy)

Phenotype: prepupa
The prepupa is the name given to the organism at the period of the life cycle that begins at puparium formation and ends when larval/pupal apolysis is complete, as indicated by the completion of imaginal head sac eversion and the expulsion of the oral armature of the larva. Duration at 25 degrees C is approximately 12 hours. It occurs 120-132.2 hours after egg laying, and is the period of 0-12.2 hours after puparium formation.
Identifier: FBbt:00002952
Parent terms: is a organism
Child terms with annotated genes: prepupal integumentary system (17)
